# Highly expressed in Endoderm precursor derived

Organism: Homo sapiens
Source: miEAA, Cellular miRNAome Highly expressed mature

microRNAs (8):
hsa-miR-302a-3p, hsa-miR-92a-3p, hsa-miR-373-3p, hsa-miR-375-3p, hsa-miR-302d-3p, hsa-miR-22-3p, hsa-miR-148a-3p, hsa-miR-302a-5p
